# Cold-induced sweating syndrome

Organism: Homo sapiens
Source: Orphanet rare diseases and associated genes

Cold-induced sweating syndrome (CISS) is characterized by profuse sweating (involving the chest, face, arms and trunk) induced by cold ambient temperature.

Associated genes (3):
- CLCF1 (cardiotrophin like cytokine factor 1): disease-causing germline mutation(s), PMID:1678282 PMID:21370513 PMID:20400119
- KLHL7 (kelch like family member 7): disease-causing germline mutation(s) (loss of function), PMID:27392078
- CRLF1 (cytokine receptor like factor 1): disease-causing germline mutation(s), PMID:21370513 PMID:12509788 PMID:17436251

Identifier: ORPHA:157820
Parent terms: is a Cold-induced sweating syndrome-hyperthermia spectrum
